Organism: Homo sapiens
Source: miEAA, NPInter mature

microRNAs (2):
- hsa-miR-362-5p
- hsa-miR-532-3p

microRNA set: NONHSAG032218
